# GO0030509 bmp signaling pathway

Organism: Rattus norvegicus
Source: miEAA, miRWalk GO mature

microRNAs (11):
- rno-miR-1-3p
- rno-miR-130a-3p
- rno-miR-146a-5p
- rno-miR-290
- rno-miR-29a-3p
- rno-miR-30a-5p
- rno-miR-30b-5p
- rno-miR-30c-5p
- rno-miR-30e-5p
- rno-miR-382-5p
- rno-miR-494-3p
